Organism: Homo sapiens
Source: Human Phenotype Ontology gene annotations

Genes with this phenotype in their diseases (12):
- GRHL2 (grainyhead like transcription factor 2): Posterior polymorphous corneal dystrophy (ORPHA:98973, very frequent)
- CYP1B1 (cytochrome P450 family 1 subfamily B member 1): anterior segment dysgenesis 6 (OMIM:617315); Congenital glaucoma (ORPHA:98976, frequent)
- SLC4A11 (solute carrier family 4 member 11): congenital hereditary endothelial dystrophy of cornea (OMIM:217700); Congenital hereditary endothelial dystrophy type II (ORPHA:293603, very frequent); Fuchs endothelial corneal dystrophy (ORPHA:98974, very frequent)
- OVOL2 (ovo like zinc finger 2): posterior polymorphous corneal dystrophy 1 (OMIM:122000); Posterior polymorphous corneal dystrophy (ORPHA:98973, very frequent)
- COL8A2 (collagen type VIII alpha 2 chain): Posterior polymorphous corneal dystrophy (ORPHA:98973, very frequent); Fuchs endothelial corneal dystrophy (ORPHA:98974, very frequent)
- AGBL1 (AGBL carboxypeptidase 1): Fuchs endothelial corneal dystrophy (ORPHA:98974, very frequent)
- LTBP2 (latent transforming growth factor beta binding protein 2): Congenital glaucoma (ORPHA:98976, frequent)
- ZEB1 (zinc finger E-box binding homeobox 1): corneal dystrophy, Fuchs endothelial, 6 (OMIM:613270); Posterior polymorphous corneal dystrophy (ORPHA:98973, very frequent); Fuchs endothelial corneal dystrophy (ORPHA:98974, very frequent)
- TCF4 (transcription factor 4): Fuchs endothelial corneal dystrophy (ORPHA:98974, very frequent)
- TEK (TEK receptor tyrosine kinase): Congenital glaucoma (ORPHA:98976, frequent)
- MYOC (myocilin): Congenital glaucoma (ORPHA:98976, frequent)
- VSX1 (visual system homeobox 1): Posterior polymorphous corneal dystrophy (ORPHA:98973, very frequent)

Further genes annotated to more specific terms (5):
- FOXC1 (forkhead box C1)
- FOXE3 (forkhead box E3)
- KCNJ13 (potassium inwardly rectifying channel subfamily J member 13)
- PAX6 (paired box 6)
- PITX2 (paired like homeodomain 2)

Phenotype: Abnormal Descemet membrane morphology
Abnormality of Descemet's membrane, which is the basement membrane of the corneal endothelium.
Identifier: HP:0011490
Synonyms: Abnormality of Descemet's membrane
Parent terms: is a Abnormal corneal endothelium morphology
Child terms with annotated genes: Corneal guttata (6); Descemet Membrane Folds (1); Thinning of Descemet membrane (6)
